Organism: Homo sapiens
Source: Alliance of Genome Resources disease annotations
Evidence codes: IAGP association of genotype and phenotype; IEA electronic annotation

Associated genes (2):
- SLC25A12 (solute carrier family 25 member 12): implicated via orthology, IEA based on Aralar (Dme)
- SLC25A13 (solute carrier family 25 member 13): implicated, IAGP | implicated via orthology, IEA based on Aralar (Dme)

Disease: neonatal-onset type II citrullinemia
A citrullinemia characterized by poor growth, intrahepatic cholestasis, and increased serum citrulline that has material basis in homozygous or compound heterozygous mutation in the SLC25A13 gene on chromosome 7q21.
Identifier: DOID:0070341
Synonyms: CDNI; neonatal citrullinemia; neonatal citrullinemias; neonatal intrahepatic cholestasis caused by citrin deficiency; NEONATAL INTRAHEPATIC CHOLESTASIS DUE TO CITRIN DEFICIENCY; neonatal-onset citrullinemia type 2
Parent terms: is a autosomal recessive disease; is a Citrullinemia Type 2
